Organism: Homo sapiens
Source: DoRothEA, low-confidence levels D and E
Confidence scale: A (highest, curated) to E (lowest, predicted from motifs or co-expression)

Confidence E, positive mode of regulation (961):
AAAS, AAGAB, ABCA2, ABCB9, ABHD1, ABHD14A, ABHD14B, ABHD8, ABTB1, ACAP3, ACBD4, ACD, ACOT8, ACOX2, ACRBP, ACSS1, ACTR2, ACTR3, ADAM33, ADAMTS10, ADAMTS13, ADCK5, AGAP3, AGFG1, AIP,
AJM1, AKIP1, AKR7A2, AMD1, AMT, ANKRD13B, ANKRD13C-DT, ANKRD13D, ANKRD16, ANKRD23, ANKRD39, ANKRD53, ANKS3, ANKZF1, ANO8, ANXA2R, AP1G2, AP2A2, AP4B1, AP4M1, APBA3, APBB3, APOBEC3D, APOBEC3F, APOBEC3G,
ARAP1, ARCN1, ARFGAP3, ARHGAP33, ARHGEF25, ARHGEF33, ARL2, ARL3, ARMC7, ARVCF, ASPRV1, ATF6, ATG16L2, ATP13A3, ATP1A1, ATP2A2, ATP5IF1, ATP6V1G2, ATXN7L2, AZIN2, B4GAT1, BABAM1, BAIAP3, BANP, BBC3,
BCAS4, BCAT2, BCL7A, BCL7C, BCS1L, BEND5, BMP4, BOLA1, BORCS6, BRAT1, BRF1, BRICD5, BSCL2, BTBD2, BTN3A1, BTN3A2, BTN3A3, BYSL, BZW1, BZW2, C11orf68, C12orf76, C14orf93, C15orf40, C16orf86,
C17orf67, C19orf25, C19orf44, C1orf35, C1QTNF6, C20orf96, C21orf58, C2orf81, C3orf18, C6orf136, C8orf82, CALM3, CAND2, CAPN10, CAPS, CARD19, CARINH, CATSPERE, CBFA2T2, CBLN3, CBX7, CBY1, CC2D1A, CCDC102A, CCDC120,
CCDC136, CCDC154, CCDC159, CCDC24, CCDC28A, CCDC30, CCDC47, CCDC61, CCDC74A, CCDC74B, CCDC78, CCDC88B, CCHCR1, CCM2, CCNYL1, CCS, CCT2, CCT6A, CD27, CDAN1, CDH24, CDIP1, CDIPT, CDK10, CDK18,
CDK20, CDK5RAP3, CDPF1, CDV3, CEP131, CEP250, CEP89, CERS4, CHCHD6, CHD3, CHLSN, CHST12, CHUK, CIZ1, CLDN15, CLEC11A, CLINT1, CLK3, CLN3, CLSTN1, CMTM5, CNNM2, CNNM3, CNPY3, CNPY4,
COG4, COG7, COMMD3, COMMD7, COPA, COPS7B, COQ10B, COQ4, COQ8B, CPEB1, CPLANE2, CPT1C, CRACR2B, CREB3L4, CRELD1, CRIP1, CRIP3, CRISPLD2, CRMP1, CROCC, CSNK1A1, CTBP1, CTPS2, CTSF, CUEDC2,
CUL7, CUTA, CXXC1, CYB561A3, CYGB, CYP27A1, CYP4F12, CZIB, DALRD3, DBF4B, DBP, DCAKD, DCP1B, DCST2, DDAH2, DDX21, DEMA1, DENND6B, DFFB, DGCR6L, DGKZ, DGLUCY, DHRS1, DHX58, DISP1,
DMAP1, DMPK, DNAJB2, DNAJC3, DNAJC4, DNAL4, DNALI1, DNASE1, DNASE1L2, DNTTIP2, DOK4, DTX3, DUT, DVL2, DYNC2I2, DYNLT2B, DYRK1B, E2F3, ECHDC2, EDA, EEIG1, EFS, EGFL7, EHMT2, EIF2D,
EIF3A, EIF4G1, ELL2, ENDOV, ENGASE, ENKD1, ENO2, EPHX2, EPOR, ETF1, EVA1B, EVL, EZH1, FAAP20, FAHD2B, FAM117A, FAM177A1, FAM186A, FAM228B, FAM53B, FAM89B, FANCG, FBF1, FBXL15, FBXO15,
FBXO17, FBXO24, FBXO44, FBXO46, FCGRT, FCSK, FDX2, FDXR, FGF17, FKBP8, FLRT1, FLT3LG, FN3K, FNDC11, FRAT1, FRS3, FUZ, FZR1, GABBR1, GAL3ST1, GAL3ST4, GALM, GALT, GARS1, GAS6,
GBE1, GCK, GCLM, GDPD3, GFER, GFM1, GGT7, GHDC, GJC2, GKAP1, GLI4, GNG7, GNL2, GPATCH4, GPR108, GPR137, GPR162, GPSM1, GRTP1, GSDMD, GSPT1, GSTM5, GTPBP4, GUSB, HAAO,
HAGHL, HAT1, HAUS2, HAUS4, HCFC1R1, HCG27, HCN3, HDAC10, HDAC11, HDAC6, HDHD3, HEMK1, HEMK2, HEXD, HEXIM2, HIF1A, HINFP, HIRIP3, HMG20B, HMGN3, HNRNPH2, HNRNPR, HOXA4, HS1BP3, HSD11B1L,
HSD17B1, HSF4, HSPA1A, HSPA9, HTRA2, HVCN1, HYI, IARS1, IFFO1, IFIT1, IFT172, IFT27, IGIP, IGSF8, IL11RA, ILF2, INF2, ING4, INO80E, INPP5E, INPPL1, INTS11, INTS3, IP6K2, IQSEC1,
IQSEC2, IRF3, IRF4, ISYNA1, ITGA2B, ITGAE, ITPKB, IZUMO4, JOSD2, KAT2A, KCNC4, KCTD7, KDM8, KHDC1, KHK, KIAA1614, KIFC2, KLC4, KLHDC3, KLHDC9, KLHL22, KLHL33, KLKB1, KMT5C, KRABD3,
KRABD4, KYAT1, LAMTOR4, LARP4, LCAT, LDOC1, LIG1, LIME1, LIN7B, LLGL1, LLGL2, LMAN2L, LMF2, LPCAT4, LRFN1, LRP3, LRRC14, LRRC20, LRRC23, LRRC27, LRRC37A2, LRRC37B, LRRC45, LRRC59, LRRC75B,
LRSAM1, LRTOMT, LSM12, LTB, LTBP3, LY6G5C, LYL1, LZTR1, MADCAM1, MADD, MAGED2, MAMDC4, MAMSTR, MAN2B2, MAP2K1, MAP2K5, MAP3K10, MAP4K2, MAPK1IP1L, MAPK3, MARCHF9, MAST1, MAST3, MCFD2, MCRIP1,
ME3, MED22, MEF2B, MEN1, METRN, METTL21A, METTL25B, METTL26, MEX3B, MFSD1, MIB2, MICA, MIEF2, MIIP, MINDY4, MISP3, MKS1, MLLT6, MMP11, MMP15, MMP23B, MOB2, MORN4, MOSPD3, MPI,
MPND, MRI1, MROH6, MRPL41, MRPL43, MRPL48, MRPS26, MSANTD2, MTA3, MTARC2, MTFR1L, MTMR11, MUS81, MXD4, MYCBPAP, MYH7B, MYO15A, MYO15B, MYPOP, MZF1, MZT2A, NAA50, NAALADL1, NAMPT, NAPSA,
NARS1, NAT14, NBEAL2, NBPF1, NDRG3, NEIL1, NELFB, NFKBIL1, NFYC, NHLRC4, NIBAN3, NICN1, NIP7, NISCH, NME3, NMNAT3, NOLC1, NOP53, NPDC1, NPR2, NPRL2, NR1H3, NRIP2, NT5M, NTHL1,
NUBP2, NUCLEOLIN, NUDT17, NUDT2, NUMA1, NUP98, NXNL2, NYAP1, NYNRIN, OAZ2, OCEL1, ODAD1, OGG1, OPN1SW, OPRL1, ORAI3, OSBPL7, OSGEPL1, OXER1, P2RX7, P4HTM, PACS2, PAGR1, PAK4, PAN2,
PAOX, PARP10, PARP16, PATZ1, PAXX, PBXIP1, PCBP4, PCED1A, PCED1B, PCSK4, PDE12, PDZD4, PDZD7, PEX6, PGAP2, PHETA1, PHF19, PHLDB3, PHPT1, PIAS4, PIDD1, PIGQ, PIH1D1, PINLYP, PIP4K2B,
PITPNA, PIWIL4, PLA2G6, PLAA, PLCD1, PLD6, PLEKHH3, PLPP7, PMM2, PNMA8B, PNO1, PNPLA7, POGZ, POLL, POMT1, POP5, PPCDC, PPM1M, PPOX, PPP1R37, PPP1R3E, PPP1R3F, PPP1R3G, PPP2CA, PPP2R3B,
PPP2R5D, PPP4R1, PPP5D1P, PRCD, PRELID3A, PRKAR1B, PRKCSH, PRKRIP1, PRMT2, PRMT7, PROCA1, PRPSAP1, PRR14, PRRT1, PRRT2, PRRT3, PRX, PRXL2B, PSD, PSMA3, PSMC1, PSMD11, PSMD12, PSMD14, PSMD7,
PSME3, PSME4, PSPN, PTCH2, PTDSS2, PTOV1, PTRH2, PXMP4, PYGO2, PYROXD2, QRICH2, RAB37, RAB3A, RAB40B, RAB40C, RAB5A, RAD52, RAD54B, RAD9A, RAN, RANBP10, RARG, RARRES2, RASGRP2, RBCK1,
RBM3, RBM4B, RCCD1, RCOR2, RECQL5, REM1, REPIN1, REX1BD, RFNG, RFTN2, RFXANK, RGL2, RGS11, RHBDL1, RHPN1, RIBC1, RINL, RNASEH1, RNASEH2A, RNASEH2C, RNASET2, RNF208, RNF215, RNF220, RNF44,
ROBO3, ROGDI, RP9, RPUSD3, RRAS, RRP15, RSAD1, RUSC1, RWDD3, SAMD1, SAT2, SAXO2, SCNN1D, SCRN2, SEC23IP, SEC24A, SEH1L, SELENOI, SELENOW, SEMA4F, SEMA6C, SEPTIN1, SERGEF, SERP2, SERPINB8,
SETDB2, SGSM3, SH2B1, SH3GLB2, SHARPIN, SHF, SHFL, SIGIRR, SIRT2, SIRT3, SIRT4, SIRT5, SIX5, SKIDA1, SLC12A9, SLC22A17, SLC25A42, SLC26A11, SLC26A6, SLC27A1, SLC27A3, SLC27A5, SLC2A11, SLC2A4RG, SLC31A1,
SLC35E2B, SLC41A3, SLC46A1, SLC5A2, SLC68A1, SLC7A1, SMARCAL1, SMIM29, SMIM8, SMO, SMPD3, SMYD3, SMYD5, SNAPC2, SNHG28, SNORC, SNPH, SNRNP70, SNRPN, SNUPN, SOX12, SPACA9, SPAG8, SPATA33, SPATC1L,
SPECC1L, SPEF1, SPIN2A, SPIN2B, SPOUT1, SPTBN4, SRD5A1, SRP72, SRPRA, SSBP4, SSH3, STAMBPL1, STARD3, STAT3, STK11, STK25, STK32C, STK36, STKLD1, STMN3, STRAP, STX10, STX12, STX16, SUFU,
SUGP1, SWI5, SYNGR1, SYP, TAB1, TAFAZZIN, TAPBPL, TBC1D10C, TBC1D13, TBC1D17, TBCD, TBCK, TBKBP1, TBX19, TBX6, TCEA2, TCEANC, TECR, TEDC1, TFAP4, TFEB, TFRC, THAP2, THAP3, THAP7,
THAP8, THBS3, THEM6, THRA, THYN1, TIMM23B, TJAP1, TK2, TLE5, TMCC2, TMCO4, TMED2, TMEM106C, TMEM107, TMEM116, TMEM121, TMEM129, TMEM143, TMEM161A, TMEM175, TMEM185A, TMEM187, TMEM205, TMEM218, TMEM219,
TMEM221, TMEM240, TMEM25, TMEM39B, TMEM42, TMEM63A, TMEM74B, TMEM79, TMEM80, TMEM8B, TMEM9, TMEM91, TMEM94, TMIE, TNFRSF25, TNFSF12, TNK2, TP53I13, TRADD, TRAF1, TRAF2, TRAIP, TRANK1, TRAPPC2L, TRAPPC5,
TRERF1, TRIM3, TRIM45, TRIM65, TRIP12, TRMT6, TSC22D4, TSKS, TSLIG3C, TSNARE1, TSNAXIP1, TSPOAP1, TSR1, TTLL3, TUBG2, TXLNB, TXNRD1, UBA7, UBAC1, UBE2N, UBQLN1, UCKL1, UCN, UNC119, UNC13D,
UNK, UQCC1, UQCC6, URB2, USF2, USP20, USP21, USP40, UTP15, UTP4, VAMP1, VAMP2, VEGFB, VILL, VKORC1, VPS26B, VPS28, VPS37D, VRK3, WBP11, WDR27, WDR43, WDR59, XKR4, XKR8,
XPO5, XRCC1, XRN2, XYLT2, YARS1, YJEFN3, YPEL3, YPEL4, ZBED11, ZBED8, ZBTB48, ZC4H2, ZCWPW1, ZFHX2, ZFP14, ZFP2, ZFP90, ZFTRAF1, ZFYVE19, ZFYVE21, ZGLP1, ZMYM3, ZMYND10, ZNF133, ZNF182,
ZNF205, ZNF248, ZNF30, ZNF316, ZNF32, ZNF341, ZNF358, ZNF362, ZNF385C, ZNF414, ZNF428, ZNF444, ZNF467, ZNF497, ZNF511, ZNF512, ZNF517, ZNF524, ZNF563, ZNF575, ZNF599, ZNF607, ZNF630, ZNF684, ZNF688,
ZNF691, ZNF692, ZNF74, ZNF76, ZNF768, ZNF771, ZNF785, ZNF835, ZNF837, ZNF862, ZSCAN26

Transcription factor: ZNF775 (zinc finger protein 775)
